Organism: Macaca mulatta
Source: Gene Ontology annotations
Aspect: biological process
Evidence codes: IEA electronic annotation

Genes annotated directly (1):
- SHANK1 (SH3 and multiple ankyrin repeat domains 1): involved in, IEA

GO term: righting reflex
A reflex process in which an animal immediately tries to turn over after being placed in a supine position.
Identifier: GO:0060013
Synonyms: righting response
Parent terms: is a reflex
